# small molecule transport: decreased (rubidium(1+))

Organism: Saccharomyces cerevisiae S288C
Source: Saccharomyces Genome Database phenotype annotations

Genes whose perturbation gives this phenotype (1):
- TRK1 (Trk1p): null, classical genetics, potassium starvation, decreased rubidium influx PMID:12535075

Parent terms: is a small molecule transport: decreased
